Regulation of Protein Binding (GO:0043393)
Homo sapiens, Enrichr library GO Biological Process 2026

Set type: genes annotated to a Gene Ontology biological process
Resource: http://www.geneontology.org/

Genes (30):
AKTIP, AURKA, BAX, BMP4, BTBD1, DDX11, DNAJB2, DTX3L, EFHB, GOLGA2, GSK3B, GTF2F1, IDE, ITGB1BP1, LDLRAP1, MAPK8, MITD1, NES, NVL, PSME3IP1, RACK1, RAPGEF2, ROCK1, SLPI, STYX,
SYMPK, TMC8, TRIM21, USP9X, XIRP1
